actin cytoskeleton organization (GO:0030036)
Mus musculus, miEAA, GO Annotations mature

microRNAs (2):
- mmu-miR-143-3p
- mmu-miR-145a-5p
